PMC8683478-41419 2021 4447 MOESM3 ESM.xlsx-Down PVTT Vs Tumor-Annotation
Homo sapiens, Enrichr library Rummagene signatures

Study: PMC8683478
Set type: gene sets mined from supplementary tables of open-access papers
Resource: https://rummagene.com/

Labelled down (135):
IRAK3 MT1X CD14 TBX1 ADGRA2 SVEP1 SDK2 GPX8 EMILIN1 STRA6 PLTP OLFM1 TPM1 MMP2 COL5A1 COL4A2 GGT5 PCK1 PDE1A CCDC3 CCL3L3 SLC27A5 CCL3 BAIAP2 FGR
NR1I3 LXN CCL21 C7 CSGALNACT1 TRO TCF4 SLC27A2 FILIP1L LAMA2 COL1A2 PRICKLE1 APOA5 RUNX1T1 PCDH7 PLAT ERG FBLN2 COL16A1 CCL11 ALPL PRDM2 TAGLN COX7A1 COL6A1
LOXL1 ZNF469 KLF2 FCGR2C ISLR LTBP4 TMOD1 FOXF1 GLI2 PPP1R14A SLC11A1 ACTA2 EPHA4 CCL22 ZFPM2 ZDHHC11B GPT2 BNC2 DACT3 TSHZ3 CCL18 PDK4 SYTL2 BACE2 ASPN
SYNPO2 LAMC3 COL8A1 ENG IGFBP7 NFASC MRAS CARMIL2 RSPO3 EHD3 CCL3L1 KCNMA1 CD248 POU2F2 FEZ1 TBXA2R MEGF6 PLCG2 SLC1A2 MT2A MYH11 MGP CRISPLD2 DPYSL3 NUDT22
PTN PCDH9 DPEP2 NXPE3 INMT PRELP NTM PRKG1 GABBR1 TNXB LTBP2 ABCA8 AEBP1 HAND2 CCL13 FNDC1 ADAMTS2 CFB FCGR2A GMIP CPXM2 PODN DCN CCL8 CLEC11A
COL6A2 PAPPA OSBPL5 FCGR2B HS3ST1 ABI3BP ZDHHC11 PPP1R8 TNXA STMN2
